# myelin sheath

Organism: Macaca mulatta
Source: Gene Ontology annotations
Aspect: cellular component
Evidence codes: IBA biological aspect of ancestor; IEA electronic annotation; ISS sequence or structural similarity

An electrically insulating fatty layer that surrounds the axons of many neurons. It is an outgrowth of glial cells: Schwann cells supply the myelin for peripheral neurons while oligodendrocytes supply it to those of the central nervous system.

Genes annotated directly (8):
- ASPA (aspartoacylase): is active in, IEA
- CALML3 (calmodulin like 3): is active in, IBA
- ERMN (ermin): is active in, IBA | located in, IEA
- GPM6B (glycoprotein M6B): is active in, IBA
- HSP90AA1 (heat shock protein 90 alpha family class A member 1): is active in, IBA
- PLEC (plectin): is active in, IEA
- PLP1 (proteolipid protein 1): located in, IEA | is active in, IBA
- PRXL2B (peroxiredoxin like 2B): located in, IEA; ISS (part of oligodendrocyte) PMID:18006499

Genes annotated directly: located in, IEA (16):
- CALM3 (calmodulin 3)
- CLCN2 (chloride voltage-gated channel 2)
- MYO1D (myosin ID)
- SERINC5 (serine incorporator 5)
- SIRT2 (sirtuin 2)
- TUBB4A (tubulin beta 4A class IVa)
- PLLP (plasmolipin)
- PMP2 (peripheral myelin protein 2)
- GJC2 (gap junction protein gamma 2)
- BCL2 (BCL2 apoptosis regulator)
- CA13 (carbonic anhydrase 13)
- TSPAN2 (tetraspanin 2)
- MBP (myelin basic protein)
- ERBB2 (erb-b2 receptor tyrosine kinase 2)
- CNP (2',3'-cyclic nucleotide 3' phosphodiesterase)
- CNTN2 (contactin 2)

Further genes annotated to more specific terms (15):
CD22, A0A1D5QGH4, JAM3, DLG1, MPDZ, PMP22, MAG, PALS1, MARVELD2, ANXA2, CLDN19, PRKCZ, NCMAP, EXOC4, PRKCI

Identifier: GO:0043209
Parent terms: is a cellular anatomical structure
Child terms with annotated genes: myelin sheath abaxonal region (4); myelin sheath adaxonal region (2); compact myelin (13); lateral loop (2)
